European bat 2 lyssavirus glycoprotein (gene: G)
Homo sapiens, Enrichr library Virus-Host PPI P-HIPSTer 2020

Set type: human proteins that interact, or are predicted to interact, with a virus or viral protein
Resource: http://phipster.org/

Genes (15):
ATM, BRCA1, CTNNB1, ESR1, GRB2, SFN, SRC, STAT1, STAT3, YWHAB, YWHAE, YWHAG, YWHAH, YWHAQ, YWHAZ
